# Carpenter syndrome 2

Organism: Homo sapiens
Source: Alliance of Genome Resources disease annotations
Evidence codes: IAGP association of genotype and phenotype

A Carpenter syndrome characterized by multisuture craniosynostosis and polysyndactyly of the hands and feet, in association with abnormal left-right patterning and other features, most commonly obesity, umbilical hernia, cryptorchidism, and congenital heart disease that has material basis in homozygous or compound heterozygous mutation in the MEGF8 gene on chromosome 19q13.

Associated genes (1):
- MEGF8 (multiple EGF like domains 8): implicated, IAGP

Identifier: DOID:0061099
Synonyms: CRPT2; MEGF8-RELATED CARPENTER SYNDROME
Parent terms: is a autosomal recessive disease; is a Carpenter syndrome
